GO term: protein complex oligomerization
Species: Schizosaccharomyces pombe
Database: Gene Ontology annotations
Description: The process of creating protein oligomers, compounds composed of a small number, usually between three and ten, of component monomers; protein oligomers may be composed of different or identical monomers. Oligomers may be formed by the polymerization of a number of monomers or the depolymerization of a large protein polymer.
Identifier: GO:0051259
Synonyms: protein oligomer assembly; protein oligomer formation; protein oligomerization
Parent terms: is a protein-containing complex assembly
Child terms with annotated genes: protein homooligomerization (2)
Aspect: biological process
Evidence codes: IBA biological aspect of ancestor; IEA electronic annotation

Genes annotated directly (2):
- hsp16 (heat shock protein Hsp16): involved in, IBA
- jac1 (DNAJ domain-containing protein Jac1): involved in, IEA

Further genes annotated to more specific terms (2):
dmc1 rad51
